# cellular response to glucocorticoid stimulus

Organism: Sus scrofa
Source: Gene Ontology annotations
Aspect: biological process
Evidence codes: IBA biological aspect of ancestor; IEA electronic annotation; ISS sequence or structural similarity

Any process that results in a change in state or activity of a cell (in terms of movement, secretion, enzyme production, gene expression, etc.) as a result of a glucocorticoid stimulus. Glucocorticoids are hormonal C21 corticosteroids synthesized from cholesterol with the ability to bind with the cortisol receptor and trigger similar effects. Glucocorticoids act primarily on carbohydrate and protein metabolism, and have anti-inflammatory effects.

Genes annotated directly (7):
- ANXA1 (annexin A1): involved in, IBA; IEA; ISS
- F1RTW1: involved in, ISS
- GSK3A (glycogen synthase kinase 3 alpha): involved in, IEA
- LOC102165761 (heterogeneous nuclear ribonucleoprotein U): involved in, IEA
- NEUROD1 (neuronal differentiation 1): involved in, IEA
- NR3C1 (nuclear receptor subfamily 3 group C member 1): involved in, IEA; ISS
- SSTR5 (somatostatin receptor 5): involved in, IBA

Further genes annotated to more specific terms (4):
- CASP9 (caspase 9)
- KLF9 (KLF transcription factor 9)
- TFAP4 (transcription factor AP-4)
- AQP1 (aquaporin 1)

Identifier: GO:0071385
Parent terms: is a response to glucocorticoid; is a cellular response to corticosteroid stimulus
Child terms with annotated genes: cellular response to cortisol stimulus (1); cellular response to dexamethasone stimulus (4)
